GOBP_NEGATIVE_REGULATION_OF_HETEROCHROMATIN_ORGANIZATION
Homo sapiens, MSigDB 2026.2.Hs, GO biological process

negative regulation of heterochromatin organization

Exact source: GO:0120262

Members (10):
- PADI4 (peptidyl arginine deiminase 4)
- DNMT3L (DNA methyltransferase 3 like)
- ELANE (elastase, neutrophil expressed)
- KMT2A (lysine methyltransferase 2A)
- DYRK1A (dual specificity tyrosine phosphorylation regulated kinase 1A)
- ERI2 (ERI1 exoribonuclease family member 2)
- ERI3 (ERI1 exoribonuclease family member 3)
- PHF8 (PHD finger protein 8)
- PHF2 (PHD finger protein 2)
- ERI1 (exoribonuclease 1)
